Transcription factor: Dmel\CG4820 (uncharacterized protein)
Species: Drosophila melanogaster
Database: TFLink, small- and large-scale evidence

Targets (26):
- Acbp1 (Acyl-CoA binding protein 1)
- Amun (amun)
- betaggt-I (beta subunit of type I geranylgeranyl transferase)
- CAH3 (Carbonic anhydrase 3)
- CG11309 (uncharacterized protein)
- CG12316 (uncharacterized protein)
- CG13876 (uncharacterized protein)
- CG13876-RA
- CG44040 (uncharacterized protein)
- CG4592 (uncharacterized protein)
- CG4596 (uncharacterized protein)
- CG6276 (uncharacterized protein)
- CG7632 (uncharacterized protein)
- CG7841 (uncharacterized protein)
- ear (ENL/AF9-related)
- eIF2Bbeta (eukaryotic translation initiation factor 2B subunit beta)
- Eip75B (Ecdysone-induced protein 75B)
- Fdh (Formaldehyde dehydrogenase)
- Gk1 (Glycerol kinase 1)
- Mer (Merlin)
- mRpL24 (mitochondrial ribosomal protein L24)
- Piezo (piezo)
- Sox102F (Sox102F)
- Taf4 (TBP-associated factor 4)
- Ugalt (UDP-galactose transporter)
- Z600 (Z600)
